Organism: Homo sapiens
Source: Enrichr library PanglaoDB Augmented 2021
Set type: marker genes of a cell type
Resource: https://panglaodb.se/

Genes (122):
- ACTL6B (actin like 6B)
- ADCYAP1R1 (ADCYAP receptor type I)
- ADGRA1 (adhesion G protein-coupled receptor A1)
- ADGRB3 (adhesion G protein-coupled receptor B3)
- AGRP (agouti related neuropeptide)
- AKAP12 (A-kinase anchoring protein 12)
- ANK2 (ankyrin 2)
- ARNT2 (aryl hydrocarbon receptor nuclear translocator 2)
- ASIC2 (acid sensing ion channel subunit 2)
- ASTN1 (astrotactin 1)
- ASXL3 (ASXL transcriptional regulator 3)
- BRINP1 (BMP/retinoic acid inducible neural specific 1)
- CACNA1B (calcium voltage-gated channel subunit alpha1 B)
- CACNA1D (calcium voltage-gated channel subunit alpha1 D)
- CACNA2D1 (calcium voltage-gated channel auxiliary subunit alpha2delta 1)
- CADM3 (cell adhesion molecule 3)
- CADPS (calcium dependent secretion activator)
- CDC42BPA (CDC42 binding protein kinase alpha)
- CDH22 (cadherin 22)
- CELF3 (CUGBP Elav-like family member 3)
- CHGA (chromogranin A)
- CHGB (chromogranin B)
- CLVS2 (clavesin 2)
- CNTN1 (contactin 1)
- CNTN2 (contactin 2)
- CPE (carboxypeptidase E)
- CPLX2 (complexin 2)
- CRMP1 (collapsin response mediator protein 1)
- CSRNP3 (cysteine and serine rich nuclear protein 3)
- DCLK1 (doublecortin like kinase 1)
- DOC2B (double C2 domain beta)
- DPYSL3 (dihydropyrimidinase like 3)
- DST (dystonin)
- DUSP26 (dual specificity phosphatase 26)
- ELAVL4 (ELAV like RNA binding protein 4)
- ERC2 (ELKS/RAB6-interacting/CAST family member 2)
- FAIM2 (Fas apoptotic inhibitory molecule 2)
- FAM13C (family with sequence similarity 13 member C)
- FAM171B (family with sequence similarity 171 member B)
- GAP43 (growth associated protein 43)
- GJD2 (gap junction protein delta 2)
- GRIA2 (glutamate ionotropic receptor AMPA type subunit 2)
- GRIA4 (glutamate ionotropic receptor AMPA type subunit 4)
- GUCY1A2 (guanylate cyclase 1 soluble subunit alpha 2)
- IGF2 (insulin like growth factor 2)
- ITSN1 (intersectin 1)
- KALRN (kalirin RhoGEF kinase)
- KCNIP1 (potassium voltage-gated channel interacting protein 1)
- KCTD16 (potassium channel tetramerization domain containing 16)
- KIF1A (kinesin family member 1A)
- KIF1B (kinesin family member 1B)
- LIFR (LIF receptor subunit alpha)
- LRCH2 (leucine rich repeats and calponin homology domain containing 2)
- LRP4 (LDL receptor related protein 4)
- LRRTM1 (leucine rich repeat transmembrane neuronal 1)
- LSAMP (limbic system associated membrane protein)
- MAP1B (microtubule associated protein 1B)
- MAP2 (microtubule associated protein 2)
- MAP6 (microtubule associated protein 6)
- MAPK10 (mitogen-activated protein kinase 10)
- MAPK4 (mitogen-activated protein kinase 4)
- NACAD (NAC alpha domain containing)
- NCS1 (neuronal calcium sensor 1)
- NDRG4 (NDRG family member 4)
- NFASC (neurofascin)
- NOVA2 (NOVA alternative splicing regulator 2)
- NPY (neuropeptide Y)
- NRXN1 (neurexin 1)
- NTRK1 (neurotrophic receptor tyrosine kinase 1)
- OPCML (opioid binding protein/cell adhesion molecule like)
- P2RY1 (purinergic receptor P2Y1)
- PCDH17 (protocadherin 17)
- PCLO (piccolo presynaptic cytomatrix protein)
- PCSK1 (proprotein convertase subtilisin/kexin type 1)
- PHYHIP (phytanoyl-CoA 2-hydroxylase interacting protein)
- PHYHIPL (phytanoyl-CoA 2-hydroxylase interacting protein like)
- PIK3C2A (phosphatidylinositol-4-phosphate 3-kinase catalytic subunit type 2 alpha)
- PLAT (plasminogen activator, tissue type)
- PLD1 (phospholipase D1)
- PLD2 (phospholipase D2)
- PLPPR4 (phospholipid phosphatase related 4)
- PNMT (phenylethanolamine N-methyltransferase)
- PSD3 (pleckstrin and Sec7 domain containing 3)
- PTPRD (protein tyrosine phosphatase receptor type D)
- RAB3C (RAB3C, member RAS oncogene family)
- RAPGEF2 (Rap guanine nucleotide exchange factor 2)
- RAPGEF4 (Rap guanine nucleotide exchange factor 4)
- RBFOX1 (RNA binding fox-1 homolog 1)
- RGS4 (regulator of G protein signaling 4)
- RGS7BP (regulator of G protein signaling 7 binding protein)
- RIMBP2 (RIMS binding protein 2)
- SCG2 (secretogranin II)
- SEMA6D (semaphorin 6D)
- SERPINE1 (serpin family E member 1)
- SHC3 (SHC adaptor protein 3)
- SHISA6 (shisa family member 6)
- SLC12A2 (solute carrier family 12 member 2)
- SLC18A1 (solute carrier family 18 member A1)
- SLC18A2 (solute carrier family 18 member A2)
- SLC26A4 (solute carrier family 26 member 4)
- SLC8A2 (solute carrier family 8 member A2)
- SNAP25 (synaptosome associated protein 25)
- SNAP91 (synaptosome associated protein 91)
- SNAPIN (SNAP associated protein)
- ST8SIA3 (ST8 alpha-N-acetyl-neuraminide alpha-2,8-sialyltransferase 3)
- STMN2 (stathmin 2)
- STX1A (syntaxin 1A)
- STXBP1 (syntaxin binding protein 1)
- SULT4A1 (sulfotransferase family 4A member 1)
- SYNPR (synaptoporin)
- SYT4 (synaptotagmin 4)
- TAGLN3 (transgelin 3)
- TCEAL5 (transcription elongation factor A like 5)
- TCEAL7 (transcription elongation factor A like 7)
- TMEM179 (transmembrane protein 179)
- TMEM196 (transmembrane protein 196)
- TMEM35A (transmembrane protein 35A)
- TRIM2 (tripartite motif containing 2)
- TTLL7 (tubulin tyrosine ligase like 7)
- UNC13A (unc-13 homolog A)
- UNC5D (unc-5 netrin receptor D)
- VSTM2A (V-set and transmembrane domain containing 2A)

Gene list: Chromaffin Cells
